Transcription factor: ZNF552 (zinc finger protein 552)
Species: Homo sapiens
Database: ChEA3 tissue library, lymphatic
Content: genes co-expressed with the factor in samples of this tissue

Co-expressed genes (300):
ZNF549, AVL9, ZNF611, ZNF652, SACK1F, ZNF470, GDPD1, TTC21B, HTN1, ZNF850, CCDC30, LCLAT1, UNC80, SNRNP48, GAPVD1, RP1-76C18.1, SBNO1, FBXW11, IYD, ZNF426, KIF3A, RO60, ZNF280C, ZNF382, ZNF675,
FAM227A, ZNF624, RP11-175P13.3, SLC33A1, ZNF518B, NSUN3, SLC26A8, SLC30A6, ZSCAN22, ESYT3, ZNF350, COL9A1, ZNF431, ZBTB41, MTF1, ZNF543, CEP295, KIAA0753, GALR1, RP11-453N18.1, UBN2, RP11-74M13.4, INO80D, HLCS, ZNF451,
CSPG4P12, RLIM, ZNF471, ZNF814, HUS1, CDK19, EYS, ZNF649, ZNF627, DNAL1, MBTPS2, SAR1B, ZNF891, ZNF468, ZNF716, PRELID3A, STK33, AP1G1, OR7D2, FNIP1, EFCAB3, TSGA10, ZNF445, XPNPEP3, CCDC186,
RP11-307A17.2, CTD-2206N4.4, TMEM213, KCNC4, NXNL2, ZNF571, HNRNPA1P54, C1orf210, OLA1P3, CCDC125, MED13, MKLN1, RNF41, HTR3B, TMC2, FSIP2, BDP1, RP11-393I2.2, ZNF766, RC3H1, GSTCD, ARFGEF3, ZNF667, COG5, MYO6,
GRM6, POU2F1, THAP5, MARVELD3, TMEM212, NIPBL, VPS53, RELCH, PIKFYVE, IBA57, LCN15, UBXN2B, RP11-455G16.1, HOMER2, ZNF587, TCP11L2, TMEM33, ZNF562, ARID2, WNK3, TPM3P9, DEPDC4, TRIM72, CTD-2554C21.2, RAB6C-AS1,
ST8SIA5, GABPB2, LONP2, KIAA2012, NIPAL3, CERT1, RP11-64D22.1, TRMT44, HNRNPA1P68, KLHL27, MRPL37P1, KIF5C, TBC1D32, GLB1L3, FAR2P1, ZNF699, ZNF568, WDR20, ABHD12B, POTEI, PHLPP2, AGO2, RP11-680G24.4, ERN2, ZNF141,
AP3S2, SPATA31G1, DCAF6, TMEM161B, FHIP1A, ZBTB8B, RP11-93O17.2, ZBTB24, GRIN3A, TTC39A, STPG1, EDRF1, NSD3, CNKSR2, ZNF264, MAK, GLYATL1P4, RSKR, ZBTB6, GK5, MAP3K2, MKRN2OS, PIGHP1, PMCHL2, USP33,
LLNLF-187D8.1, ASB3, UTS2B, TRIM68, LATS1, COA1, ZNF430, PFKFB2, AC004980.9, SHISA9, ZBTB25, MDGA1, KMT2C, ZDBF2, DNAJC27, EFCAB6, PCDH11Y, SLC35E1, ZNF587B, ELK4, TAS2R4, ANKEF1, MTND5P20, AFF4, AL590235.1,
RP11-617J18.1, RP11-346C16.6, BRWD3, LMTK2, RP11-490K7.4, C1orf167, CLN8, BLTP3B, PDHX, ERCC6, C12orf76, AC010287.1, CFAP221, ZNF169, RP11-124D2.7, ZNF230, ZNF91, DOCK8-AS1, ACOT11, CFAP54, NEK4, GPR157, ZNF563, SLC25A16, PANK3,
RBM15, ASH1L, POTEC, ZNF599, TTC3, NPAP1, COX6CP1, RPL7P25, CFAP69, RP11-2I17.1, ZNF43, SRGAP1, ZNF606, PHAF1, RP1-207H1.2, LINC03042, SLC35E3, KIAA1328, LCTL, WI2-2118C23.2, RP11-308D16.2, GVQW1, PALB2, PIGF, NRDE2,
DBT, ERCC6L2, BTBD7, SRD5A1, COX7B2, TMEM67, AP006285.1, AP006285.2, ZNF738, SPECC1L-ADORA2A, FLVCR1, PLA2G12A, AP1S3, FAM228B, OR8B9P, CDC42EP3P1, UBE2V2P4, CLCC1, CTB-16J4.1, ZNF460, RP11-124L9.1, AGO3, OR51E2, CDKL5, SLC49A4,
ZNF554, USP9Y, FOXK1, FAAP24, TPH2, RP11-1016B18.1, XRN1, GUSBP3, DOP1B, COG3, CTD-2521M24.4, OR8F1P, ABCB9, ZNF519P2, ZNF440, TMTC2, AGO1, USF3, AMER2, ZNF2, OR8B4, RP5-1100E15.4, LRRC37A3, KSR2, RP11-1315F8.2
